# atypical hemolytic-uremic syndrome

Organism: Rattus norvegicus
Source: Alliance of Genome Resources disease annotations
Evidence codes: IEA electronic annotation; IMP mutant phenotype

A complement deficiency that is characterized by mechanical hemolytic anemia, thrombocytopenia, and renal dysfunction.

Associated genes (10):
- Adamts13 (ADAM metallopeptidase with thrombospondin type 1 motif, 13): marker via orthology, IEA based on ADAMTS13 (Hsa)
- C3 (complement C3): implicated via orthology, IEA based on C3 (Hsa)
- Cd46 (CD46 molecule): implicated via orthology, IEA based on CD46 (Hsa)
- Cd46l1 (CD46 molecule like 1): implicated via orthology, IEA based on CD46 (Hsa)
- Cfb (complement factor B): implicated via orthology, IEA based on CFB (Hsa)
- Cfh (complement factor H): implicated via orthology, IEA based on CFH (Hsa), Cfh (Mmu); IEA based on CFH (Hsa) | marker via orthology, IEA based on CFH (Hsa) | implicated, IMP PMID:17517971
- Cfhr1 (complement factor H-related 1): implicated via orthology, IEA based on CFHR1 (Hsa)
- Cfhr2l1 (complement factor H-related 2-like 1): implicated via orthology, IEA based on CFHR3 (Hsa)
- Cfi (complement factor I): implicated via orthology, IEA based on CFI (Hsa)
- Thbd (thrombomodulin): implicated via orthology, IEA based on THBD (Hsa)

Identifier: DOID:0080301
Synonyms: atypical hemolytic-uremic syndromes; FAMILIAL ATYPICAL HEMOLYTIC-UREMIC SYNDROME; Nonenteropathic HUS; Non Shiga Like Toxin Associated HUS; Non Stx Hus
Parent terms: is a hemolytic-uremic syndrome; is a complement deficiency
